# germarium-derived egg chamber formation (GO:0007293)

Organism: Drosophila melanogaster
Source: FlyEnrichr library GO Biological Process GeneRIF Predicted zscore
Set type: genes predicted for the term from their co-expression with genes already linked to it

Genes (13):
- Wnt5 (Wnt oncogene analog 5)
- Dark (Death-associated APAF1-related killer)
- emb (embargoed)
- Brf (Brf RNA polymerase III subunit)
- cos (costa)
- pds5 (precocious dissociation of sisters 5)
- disp (dispatched)
- Vang (Van Gogh)
- Spc105R (Spc105-related)
- Ge-1 (Ge-1)
- Nipped-A (Nipped-A)
- kuz (kuzbanian)
- Src42A (Src oncogene at 42A)
